microRNA set: Fibrosis
Species: Mus musculus
Database: miEAA, MNDR mature

microRNAs (3):
- mmu-miR-217-5p
- mmu-miR-34a-5p
- mmu-let-7i-5p
